Relations of Homo sapiens PCDHGA11 in curated interaction databases, through Pathway Commons

PCDHGA11 interacts with CDH16 (BioGRID) [PMID 33961781]; CEACAM21 (IntAct/BioGRID) [PMID 26186194, 28514442, 33961781]; CLEC4A (BioGRID) [PMID 33961781]; DCANP1 (BioGRID) [PMID 33961781]; DKKL1 (IntAct/BioGRID) [PMID 28514442, 33961781]; FCGRT (IntAct/BioGRID) [PMID 28514442, 33961781]; NUP210P1 (BioGRID) [PMID 33961781]; PCDH12 (IntAct/BioGRID) [PMID 28514442, 33961781]; PCDH20 (IntAct/BioGRID) [PMID 28514442]; PCDHA9 (BioGRID) [PMID 33961781]; PCDHGB1 (IntAct/BioGRID) [PMID 28514442, 33961781]; PCDHGB2 (BioGRID) [PMID 33961781]; PPIAL4G (IntAct/BioGRID) [PMID 28514442]; RRM2 (IntAct/BioGRID) [PMID 26186194, 28514442, 33961781]; RYK (BioGRID) [PMID 21875946, 33961781]; TMEM30B (IntAct/BioGRID) [PMID 28514442, 33961781]; UPK2 (BioGRID) [PMID 33961781].